Relations of Homo sapiens BCL7A in curated interaction databases, through Pathway Commons

BCL7A interacts with ACTBL2 (IntAct/BioGRID) [PMID 28514442]; ACTC1 (BioGRID) [PMID 24981860]; ACTG1 (BioGRID) [PMID 35271311]; ACTL6A (IntAct/BioGRID) [PMID 24981860, 28514442, 33961781]; ACTL6B (IntAct/BioGRID) [PMID 28514442, 33961781]; ACTR8 (IntAct/BioGRID) [PMID 28514442, 33961781]; ALAS1 (IntAct/BioGRID) [PMID 25416956]; APPBP2 (IntAct/BioGRID) [PMID 32296183]; AR (BioGRID) [PMID 33640491]; ARID1A (IntAct/BioGRID) [PMID 24981860, 26344197, 28514442, 33961781, 35271311]; ARID1B (IntAct/BioGRID) [PMID 24981860, 26344197, 28514442, 33961781]; ARID2 (IntAct/BioGRID) [PMID 24981860, 28514442, 33961781]; BCL7B (BioGRID) [PMID 24981860]; BCL7C (IntAct/BioGRID) [PMID 24981860, 28514442, 33961781]; BICRA (IntAct/BioGRID) [PMID 28514442, 33961781]; BICRAL (IntAct/BioGRID) [PMID 28514442, 33961781]; BRD2 (BioGRID) [PMID 31753913]; BRD3 (BioGRID) [PMID 31753913]; BRD7 (IntAct/BioGRID) [PMID 24981860, 28514442, 33961781]; BRD9 (IntAct/BioGRID) [PMID 24981860, 28514442, 33961781]; CALD1 (IntAct/BioGRID) [PMID 30021884]; CAP1 (IntAct/BioGRID) [PMID 28514442, 33961781]; CAP2 (IntAct/BioGRID) [PMID 28514442, 33961781]; CBX5 (IntAct/BioGRID) [PMID 20562864]; CD151 (IntAct/BioGRID) [PMID 27107012].
BCL7A interacts with CIAO1 (BioGRID) [PMID 35831314]; CUL3 (IntAct/BioGRID) [PMID 21145461]; DPF1 (IntAct/BioGRID) [PMID 24981860, 28514442, 33961781]; DPF2 (IntAct/BioGRID) [PMID 24981860, 26186194, 28514442, 33961781]; DPF3 (IntAct/BioGRID) [PMID 24981860, 26186194, 28514442, 33961781]; E2F4 (BioGRID) [PMID 35253629]; ELF4 (IntAct/BioGRID) [PMID 35140242]; EMC8 (IntAct/BioGRID) [PMID 28514442, 33961781]; ERG (IntAct/BioGRID) [PMID 35140242]; ESR1 (IntAct/BioGRID) [PMID 31527615]; ETS1 (IntAct/BioGRID) [PMID 35140242]; FEV (IntAct/BioGRID) [PMID 35140242]; FOS (IntAct/BioGRID) [PMID 35140242]; FOXI1 (IntAct/BioGRID) [PMID 35140242]; GATA2 (IntAct/BioGRID) [PMID 35140242]; GATA3 (IntAct/BioGRID) [PMID 35140242]; GATA4 (BioGRID) [PMID 35182466]; GSN (IntAct/BioGRID) [PMID 28514442, 33961781]; H2AC4 (BioGRID) [PMID 27248496]; H2AC8 (BioGRID) [PMID 27248496]; H2BC21 (BioGRID) [PMID 35271311]; HIF1AN (IntAct) [PMID 29426014]; HNF1B (IntAct/BioGRID) [PMID 35140242]; HNF4A (IntAct/BioGRID) [PMID 35140242]; INO80 (IntAct/BioGRID) [PMID 28514442, 33961781].
BCL7A interacts with INO80C (IntAct/BioGRID) [PMID 28514442]; INO80E (IntAct/BioGRID) [PMID 28514442, 33961781]; IRF1 (IntAct/BioGRID) [PMID 35140242]; IRF4 (IntAct/BioGRID) [PMID 35140242]; KLF4 (IntAct/BioGRID) [PMID 35140242]; KLF5 (IntAct/BioGRID) [PMID 35140242]; KLHL23 (IntAct/BioGRID) [PMID 28514442, 33961781]; LHX1 (IntAct/BioGRID) [PMID 35140242]; LHX2 (IntAct/BioGRID) [PMID 35140242]; LHX4 (IntAct/BioGRID) [PMID 35140242]; LIN28A (IntAct) [PMID 34816099]; MAPK8 (IntAct/BioGRID) [PMID 26496610]; MRTFA (IntAct/BioGRID) [PMID 28514442, 33961781]; MRTFB (IntAct/BioGRID) [PMID 28514442, 33961781]; MYC (BioGRID) [PMID 35013218]; MYCN (BioGRID) [PMID 35013218]; MYO1B (IntAct/BioGRID) [PMID 28514442]; MYOD1 (IntAct/BioGRID) [PMID 35140242]; NFATC4 (IntAct/BioGRID) [PMID 35140242]; NFIX (IntAct/BioGRID) [PMID 35140242]; NMRAL1 (BioGRID) [PMID 31796584]; NSD3 (BioGRID) [PMID 21555454]; PAX6 (IntAct/BioGRID) [PMID 35140242]; PAX7 (IntAct/BioGRID) [PMID 35140242]; PAX9 (IntAct/BioGRID) [PMID 35140242].
BCL7A interacts with PBRM1 (IntAct/BioGRID) [PMID 24981860, 28514442, 33961781]; PHACTR2 (IntAct/BioGRID) [PMID 28514442, 33961781]; PHACTR4 (IntAct/BioGRID) [PMID 28514442, 33961781]; PHF10 (IntAct/BioGRID) [PMID 24981860, 28514442, 33961781]; POTEJ (IntAct/BioGRID) [PMID 28514442, 33961781]; PPARG (IntAct/BioGRID) [PMID 35140242]; RBM15 (BioGRID) [PMID 28514442, 33961781]; RELB (IntAct/DIP/BioGRID/HPRD) [PMID 14743216]; RPL5 (BioGRID) [PMID 35831314]; RPRD1B (BioGRID) [PMID 24981860]; RPS12 (IntAct/BioGRID) [PMID 30021884]; RPS6 (BioGRID) [PMID 35831314]; S100B (BioGRID) [PMID 33961781]; SCIN (IntAct/BioGRID) [PMID 28514442, 33961781]; SLC16A11 (IntAct) [PMID 28666119]; SLX9 (BioGRID) [PMID 35831314]; SMAD2 (BioGRID) [PMID 27703004]; SMARCA2 (IntAct/BioGRID) [PMID 20460684, 24981860, 26344197, 28514442, 31753913, 33961781]; SMARCA4 (IntAct/BioGRID) [PMID 20460684, 24981860, 26344197, 28514442, 29374058, 31043422 and 2 more]; SMARCB1 (IntAct/BioGRID) [PMID 24981860, 26344197, 28514442, 30108113, 31759698, 33961781]; SMARCC1 (IntAct/BioGRID) [PMID 24981860, 26344197, 28514442, 33961781]; SMARCC2 (IntAct/BioGRID) [PMID 24981860, 26344197, 28514442, 33961781]; SMARCD1 (IntAct/BioGRID) [PMID 24981860, 26186194, 26344197, 28514442, 33961781, 35271311]; SMARCD2 (IntAct/BioGRID) [PMID 24981860, 26344197, 28514442, 33961781, 35271311]; SMARCD3 (IntAct/BioGRID) [PMID 24981860, 26344197, 28514442, 33961781].
BCL7A interacts with SMARCE1 (IntAct/BioGRID) [PMID 24981860, 28514442, 33961781, 35271311]; SOX10 (IntAct/BioGRID) [PMID 35140242]; SOX15 (IntAct/BioGRID) [PMID 35140242]; SOX17 (IntAct/BioGRID) [PMID 35140242]; SOX2 (IntAct/BioGRID) [PMID 35140242]; SOX5 (IntAct/BioGRID) [PMID 35140242]; SOX6 (IntAct/BioGRID) [PMID 35140242]; SP7 (IntAct/BioGRID) [PMID 35140242]; SPIRE1 (IntAct/BioGRID) [PMID 28514442, 33961781]; SPIRE2 (IntAct/BioGRID) [PMID 28514442, 33961781]; SS18 (IntAct/BioGRID) [PMID 24981860, 26186194, 28514442, 33961781]; SS18L1 (BioGRID) [PMID 24981860]; SS18L2 (BioGRID) [PMID 33961781]; SSX2 (BioGRID) [PMID 24981860, 26186194, 28514442, 33961781]; SSX2B (BioGRID) [PMID 24981860, 26186194, 28514442, 33961781]; STAT4 (IntAct/BioGRID) [PMID 35140242]; TBR1 (IntAct/BioGRID) [PMID 35140242]; TBXT (IntAct/BioGRID) [PMID 35140242]; TEAD3 (IntAct/BioGRID) [PMID 35140242]; TLX1 (IntAct/BioGRID) [PMID 35140242]; TLX2 (IntAct/BioGRID) [PMID 35140242]; TOP3B (BioGRID) [PMID 35748872]; TWF2 (IntAct/BioGRID) [PMID 28514442, 33961781]; WDR54 (IntAct/BioGRID) [PMID 28514442, 33961781].
BCL7A is in a complex with ACTB (IntAct) [PMID 9843504, 9845365, 10884406, 11073988, 11790558, 12620226 and 7 more]; ACTL6A (IntAct) [PMID 9843504, 9845365, 10884406, 11073988, 11790558, 12620226 and 7 more]; ACTL6B (IntAct) [PMID 9843504, 11790558, 12620226, 14681455, 23644491, 28408647 and 3 more]; ARID1A (IntAct) [PMID 9843504, 9845365, 10884406, 11073988, 11790558, 12620226 and 4 more]; BCL7B (IntAct) [PMID 9843504, 9845365, 10884406, 11073988, 11790558, 12620226 and 7 more]; BCL7C (IntAct) [PMID 9843504, 9845365, 10884406, 11073988, 11790558, 12620226 and 7 more]; BICRA (IntAct) [PMID 9843504, 11790558, 12620226, 14681455, 23644491, 28408647 and 3 more]; BICRAL (IntAct) [PMID 9843504, 11790558, 12620226, 14681455, 23644491, 28408647 and 3 more]; BRD9 (IntAct) [PMID 9843504, 11790558, 12620226, 14681455, 23644491, 28408647 and 3 more]; DPF2 (IntAct) [PMID 9843504, 9845365, 10884406, 11073988, 11790558, 12620226 and 4 more]; PHF10 (IntAct) [PMID 9843504, 9845365, 10884406, 11073988, 11790558, 12620226 and 4 more]; SMARCA2 (IntAct) [PMID 9843504, 11790558, 12620226, 14681455, 23644491, 28408647 and 3 more]; SMARCA4 (IntAct) [PMID 9843504, 9845365, 10884406, 11073988, 11790558, 12620226 and 7 more]; SMARCB1 (IntAct) [PMID 9843504, 9845365, 10884406, 11073988, 11790558, 12620226 and 4 more]; SMARCC1 (IntAct) [PMID 9843504, 9845365, 10884406, 11073988, 11790558, 12620226 and 7 more]; SMARCD1 (IntAct) [PMID 9843504, 9845365, 10884406, 11073988, 11790558, 12620226 and 7 more]; SMARCE1 (IntAct) [PMID 9843504, 9845365, 10884406, 11073988, 11790558, 12620226 and 4 more]; SS18 (IntAct) [PMID 9843504, 11790558, 12620226, 14681455, 23644491, 28408647 and 3 more].